Organism: Drosophila melanogaster
Source: FlyBase phenotype annotations (phenotypic class, or the anatomical structure affected)

Genes whose perturbation gives this phenotype (2):
- CCKLR-17D1 (Cholecystokinin-like receptor at 17D1): CCKLR-17D1<Δ1> PMID:37310871
- CCKLR-17D3 (Cholecystokinin-like receptor at 17D3): CCKLR-17D3<Δ1> PMID:37310871

Phenotype: larval Goro neuron
Neuron of the larval ventral nerve cord, whose soma is located at the level of the mesothoracic segment. Its dendrites are located ipsilaterally, lateral to the midline. It receives strong input from the Ipsigoro neurons and the A14g (A05q) neurons (Ohyama et al., 2015). Its axon extends posteriorly in the dorsal region, close to the midline, in the motor domain of the ventral nerve cord. It is a downstream neuron of the pathway involved in rolling behavior.
Identifier: FBbt:00111240
Synonyms: gorogoro
Parent terms: is a mesothoracic neuron; is a larval interneuron; is a primary interneuron; part of larval ventral nerve cord
